acetate:proton symporter activity
Escherichia coli K-12, Gene Ontology annotations

Enables the transfer of a solute or solutes from one side of a membrane to the other according to the reaction: acetate(out) + H+(out) = acetate(in) + H+(in).

Identifier: GO:0015360
Synonyms: acetate:hydrogen symporter activity; hydrogen:acetate symporter activity
Parent terms: is a solute:proton symporter activity; is a acetate:monoatomic cation symporter activity
Aspect: molecular function
Evidence codes: IBA biological aspect of ancestor; IDA direct assay

Genes annotated directly (1):
- satP (acetate/succinate:H(+) symporter): enables, IDA PMID:23844911; IBA
